Organism: Homo sapiens
Source: Harmonizome
Chemical-gene interactions curated from literature

nitrophenylphosphate: ALPP, DUSP23, PGP
cyclopropapyrroloindole: NFKB1, RELA, TNF
norflurane: CYP2E1
muconaldehyde: AKR1A1, AKR7A2, GJA1, JUN, MAPK1, MAPK3
pancratistatin: CASP3
  A citraconoyl group that has formula C14H15NO8. (Chemical Entities of Biological Interest Ontology, CHEBI_7906)
Pinacidil: KCNJ11, NOS2, TNF
Cryptoxanthins: BCO2, CSF1, TNFSF11
mecobalamin: CASP3, CASP7
thiocholchicine: CASP3
ottelione A: CAT, CCND1
mitonafide: CASP3, MAPK1, MAPK3, TP53
geranylgeranylacetone: DLG1, EDN1, HSF1, HSPA1A, HSPA1B, KCNA5
A-836339: CNR2
argatroban: ACTA2, CCL2, F2, LDLR
  An alpha-N-substituted L-arginine that has formula C23H36N6O5S. (Chemical Entities of Biological Interest Ontology, CHEBI_48720)
4-nitrophenyloctanoate: CES1
Lignans: ERBB2, MKI67, NR1I2
Nitrosomethylurethane: MAP2K1, MAPK1, MAPK14, MAPK3, MAPK8
eucalyptol: CYP2B6, CYP3A4, CYP3A5, HMGCR
bredinin: C3, GSK3B, ILK
Cyclodextrins: CYP1A2, CYP2C19, CYP2C9, CYP2D6, CYP3A4, NOS3
6-chrysenamine: AHR, CYP1A1, CYP1A2, CYP3A4, EGF, EGFR
methylphosphonic difluoride: ACHE
RB 101: PENK
N,N-dimethylethylamine: TAAR5
AFDX 384: ACHE, CHRM2
  A pyridobenzodiazepine that acts as a selective antagonist of the muscarinic acetylcholine receptors. (Chemical Entities of Biological Interest Ontology, CHEBI_73338)
mequitazine: CYP2D6
thonningianin A: GSTP1
  A tannin that has formula C42H34O21. (Chemical Entities of Biological Interest Ontology, CHEBI_66227)
Methylhistamines: HRH3
motexafin gadolinium: BBC3, HIF1A, HMOX1, TP53
  A metallotexaphyrin that has formula C52H72GdN5O14. (Chemical Entities of Biological Interest Ontology, CHEBI_50161)
Ortho Evra: CRP, SERPINA6, SERPINA7, SHBG

Collection: CTD Gene-Chemical Interactions
